Senexin A
Homo sapiens, Probes & Drugs

Targets (4):
- CDKN1A (cyclin dependent kinase inhibitor 1A): biochemical pActivity 6.19
- CDK19 (cyclin dependent kinase 19): biochemical pActivity 6.3
- CCNC (cyclin C): biochemical pActivity 6.55
- CDK8 (cyclin dependent kinase 8): biochemical pActivity 6.3
